# protein targeting to membrane

Organism: Homo sapiens
Source: Harmonizome dataset GO Biological Process Annotations 2023
Set type: biological process
Association: gene-biological process associations from curated gene annotations
Measurement: association by literature curation

The process of directing proteins towards a membrane, usually using signals contained within the protein. (Gene Ontology, GO_0006612)

Genes (73):
AQP11, ARL6, ARL6IP1, ATG3, BAG6, CHM, CHMP4A, GET3, GET4, GOLGA7, GOLGA7B, ICMT, MICALL1, MYO1C, NACA, NACA2, NACA4P, NACAD, NCF1, PARD3, PEX16, PEX19, PEX3, PEX5, PIKFYVE,
PRKCI, RAB3IP, RAB8B, RABGEF1, RTP1, RTP2, RTP3, RTP4, RTP5, SDCBP, SEC61A1, SEC62, SEC63, SGTA, SGTB, SIL1, SRP14, SRP19, SRPRA, SSR1, SSR2, TAOK2, TRAM1, UBL4A, VPS37A,
VPS37B, VPS37C, VPS37D, YIF1B, ZDHHC1, ZDHHC11, ZDHHC11B, ZDHHC12, ZDHHC14, ZDHHC15, ZDHHC18, ZDHHC19, ZDHHC2, ZDHHC20, ZDHHC21, ZDHHC22, ZDHHC23, ZDHHC24, ZDHHC3, ZDHHC4, ZDHHC6, ZDHHC7, ZDHHC9

Link: http://amigo.geneontology.org/amigo/term/GO_0006612
